# GO0060174 limb bud formation

Organism: Rattus norvegicus
Source: miEAA, miRWalk GO mature

microRNAs (2):
rno-miR-1-3p, rno-miR-494-3p
